Phenotype: some die during second instar larval stage
Species: Drosophila melanogaster
Database: FlyBase phenotype annotations (phenotypic class, or the anatomical structure affected)
Description: A phenotype of a population that is the death of a significant proportion of animals in that population during the second instar larval stage.
Identifier: FBcv:0002022
Parent terms: is a some die during larval stage
Child terms with annotated genes: majority die during second instar larval stage (21)
Aspect: phenotypic class

Genes whose perturbation gives this phenotype (80):
- ago (archipelago): ago<Δ3-7> PMID:23459416
- AMPKalpha (AMP-activated protein kinase alpha subunit): AMPKα<1> PMID:24337116; AMPKα<3> PMID:24337116; AMPKα<2> PMID:24337116
- aPKC (atypical protein kinase C): aPKC<psu417> (recessive) PMID:19789180; aPKC<k06403> PMID:14657233; aPKC<k06403> (recessive) PMID:16357871
- Atac2 (Ada2a-containing complex component 2): Atac2<e03046> PMID:18327268
- BaraB (Baramicin B): BaraB<LC1> PMID:35714143
- Brms1 (BRMS1 transcriptional repressor): Brms1<074-4> PMID:23707898; Brms1<050-2> PMID:23707898; Brms1<086-2> PMID:23707898
- BRWD3 (BRWD3): BRWD3<ram1> PMID:16904300
- Caf1-180 (Chromatin assembly factor 1, p180 subunit): Caf1-180<3> PMID:19066929
- Caf1-55 (Chromatin assembly factor 1, p55 subunit): Caf1-55<p55-2> PMID:22241697; Caf1-55<p55-1> PMID:22241697
- car (carnation): car<Δ146> (recessive) PMID:19158398
- cbt (cabut): cbt<D41> PMID:33558234
- Cdc45 (Cell division cycle 45): Cdc45<A>
- CG13392 (uncharacterized protein): Tmem126<39-565> (recessive); Tmem126<17-1362> (recessive); Tmem126<AX372> (recessive)
- CG16935 (uncharacterized protein): Mecr<CR70041-TG4.1> PMID:37653044; Mecr<LL04663> PMID:37653044
- CG2021 (uncharacterized protein): CG2021<neo7> PMID:2511069
- conv (convoluted): conv<R278> (recessive) PMID:19171940; conv<Y58> (recessive) PMID:19171940
- Crag (Calmodulin-binding protein related to a Rab3 GDP/GTP exchange protein): Crag<C> (recessive) PMID:23226104; Crag<A> (recessive) PMID:23226104
- Cul4 (Cullin 4): Cul4<L2-1> PMID:19531585; Cul4<G1-3> PMID:19531585; Cul4<G3-5> PMID:19531585; 1 more
- dco (discs overgrown): dco<18> PMID:2016052
- DCTN1-p150 (Dynactin 1, p150 subunit): DCTN1-p150<l1> (recessive) PMID:16107559
- defl (deflated): defl<L> PMID:21078872; defl<P> (recessive) PMID:19326441; defl<L> (recessive) PMID:19326441
- Desat1 (Desaturase 1): Desat1<119A> (recessive) PMID:19587536; Desat1<1573-C'1> (recessive) PMID:15489528; Desat1<11A> (recessive) PMID:19587536
- Dlic (Dynein light intermediate chain): Dlic<1> (recessive) PMID:18758452; Dlic<1157> (recessive) PMID:18758451
- dre4 (dre4): dre4<KO1> PMID:36255738
- emb (embargoed): emb<2> PMID:14638854
- EndoA (Endophilin A): EndoA<Δ4> PMID:20209138
- frc (fringe connection): frc<RY34> PMID:16174741
- fry (furry): fry<1> PMID:38479391; fry<MI12326-TG4.1> PMID:38479391
- gny (garnysstan): gny<f04215> PMID:21199819
- HDAC1 (Histone deacetylase 1): HDAC1<3-10> PMID:18454196
- heix (heixuedian): heix<AR4710> (recessive)
- Irp-1A (Iron regulatory protein 1A): Irp-1A<KO> PMID:31784520
- Klp61F (Kinesin-like protein at 61F): Klp61F<Mk5> (recessive)
- l(3)R73 (lethal of Roberts 73): l(3)R73<1> PMID:825718
- Lk6 (Lk6 kinase): Lk6<2> (recessive) PMID:15649359
- mats (mob as tumor suppressor): mats<roo> PMID:18472003; mats<e235> (recessive) PMID:15766530; mats<roo> (recessive) PMID:15766530
- MED15 (Mediator complex subunit 15): MED15<js1> (recessive); MED15<js2> (recessive)
- milt (milton): milt<33-853> PMID:23314018
- mir-1 (mir-1 stem loop): mir-1<KO> (recessive) PMID:16166373
- mop (myopic): mop<d10921> (recessive) PMID:20404143; mop<f02540> (recessive) PMID:20404143
- mTor (mechanistic Target of rapamycin): mTor<R248stop> (recessive) PMID:16219781; mTor<V2148D> (recessive) PMID:16219781; mTor<Q528stop> (recessive) PMID:16219781
- nero (nero): nero<2> PMID:19546244; nero<1> PMID:19546244
- Nipped-B (Nipped-B): Nipped-B<NC6> (recessive) PMID:17909832; Nipped-B<NC71> (recessive) PMID:17909832; Nipped-B<NC77> (recessive) PMID:17909832; 7 more
- Nle (Notchless): Nle<js1> (recessive)
- nom (numerous disordered muscles): nom<557> PMID:29187506
- Npc1b (Niemann-Pick type C-1b): Npc1b<1> (recessive) PMID:17339027
- nsl1 (non-specific lethal 1): nsl1<c04892> (recessive) PMID:20095054
- Pex5 (Peroxin 5): Pex5<MI06050> PMID:30389805
- pic (piccolo): pic<5-1> PMID:19531585; pic<EY01408> PMID:19531585
- Polr2I (RNA polymerase II subunit I): Polr2I<Z23> PMID:1545824
- Rae1 (Rae1): Rae1<EXB12> PMID:21874015; Rae1<EX28> PMID:21874015
- Rbf (Retinoblastoma-family protein): Rbf<Δ14> PMID:16082225
- Rheb (Ras homolog enriched in brain): Rheb<AV4> (recessive) PMID:12893813
- RNaseMRP:RNA (Ribonuclease MRP RNA): RNaseMRP:RNA<EY08633> PMID:20855541
- RPA2 (Replication protein A2): RPA2<2> (recessive) PMID:17151243; RPA2<KG00759> (recessive) PMID:17151243; RPA2<3> (recessive) PMID:17151243
- sano (serrano): sano<KO3> (recessive) PMID:19956736; sano<KO2> (recessive) PMID:19956736; sano<KO1> (recessive) PMID:19956736
- Scox (Synthesis of cytochrome c oxidase): Scox<SH1783> PMID:20388558
- Sec15 (Secretory 15): Sec15<3> (recessive)
- SMC1 (Structural maintenance of chromosomes 1): SMC1<exc46> (recessive) PMID:20696838
- Smn (survival motor neuron): Smn<73Ao> (recessive) PMID:18791638; Smn<f01109> (recessive) PMID:18923150; Smn<f05960> (recessive) PMID:18923150
- SPARC (Secreted protein, acidic, cysteine-rich): SPARC<nm136> PMID:25529377
- SREBP (Sterol regulatory element binding protein): SREBP<52> (recessive) PMID:16753579; SREBP<189> (recessive) PMID:16753579
- Su(var)3-7 (Suppressor of variegation 3-7): Su(var)3-7<R2a8> (rescuable maternal effect) PMID:16234327
- sw (short wing): sw<1229> (recessive) PMID:18758451
- Syx18 (Syntaxin 18): Syx18<ex6> PMID:17267557
- Tao (Tao): Tao<50> PMID:22075147
- Tbcb (Tubulin-binding cofactor B): Tbcb<1> PMID:22855530
- temp (tempura): temp<G> PMID:24492843; temp<A> PMID:24492843; temp<D> PMID:24492843
- TH1 (TH1): TH1<A>
- ThrRS (Threonyl-tRNA synthetase): ThrRS<41-252> (recessive)
- tko (technical knockout): tko<B>
- Upf1 (Upf1 RNA helicase): Upf1<13D> (male limited) PMID:17196039; Upf1<26A> (male limited) PMID:17196039
- Upf2 (Upf2): Upf2<14J> (male limited) PMID:17196039; Upf2<29AA> (male limited) PMID:17196039
- vib (vibrator): vib<j7A3> PMID:16684816
- vnc (variable nurse cells): vnc<BDk> (recessive) PMID:20882681
- Vps35 (Vacuolar protein sorting 35): Vps35<E42> PMID:18193032
- wapl (wings apart-like): wapl<A>
- wda (will decrease acetylation): wda<11> PMID:16980620; wda<8> PMID:16980620; wda<4> PMID:16980620
- wol (wollknaeuel): wol<2> PMID:21199819; wol<e04276> PMID:21199819; wol<1> PMID:21199819
- Xbp1 (X box binding protein-1): Xbp1<k13803> (recessive) PMID:17170705

Further genes annotated to more specific terms (17):
- not (non-stop)
- Adck1 (aarF domain containing kinase 1)
- Tgi (Tondu-domain-containing Growth Inhibitor)
- CRIF (CR6-interacting factor)
- wcy (wacky)
- LTV1 (LTV1 ribosome biogenesis factor)
- dsb (debris buster)
- Eogt (EGF-domain O-GlcNAc transferase)
- Rexo5 (RNA exonuclease 5)
- blw (bellwether)
- CIAPIN1 (Cytokine induced apoptosis inhibitor 1)
- Zdhhc8 (Zinc finger DHHC-type containing 8)
- Dis3 (Dis3)
- CG2747 (uncharacterized protein)
- Dhc64C (Dynein heavy chain 64C)
- Khc (Kinesin heavy chain)
- apn (apnoia)
